positive regulation of vascular endothelial growth factor signaling pathway
Gallus gallus, Gene Ontology annotations

Any process that activates or increases the frequency, rate or extent of vascular endothelial growth factor signaling pathway.

Identifier: GO:1900748
Synonyms: activation of vascular endothelial growth factor signalling pathway; activation of VEGF signaling; activation of VEGF-activated signaling pathway; positive regulation of vascular endothelial growth factor signalling pathway; positive regulation of VEGF signaling; positive regulation of VEGF-activated signaling pathway
Parent terms: is a positive regulation of signal transduction; is a regulation of vascular endothelial growth factor signaling pathway
Regulates: positively regulates vascular endothelial growth factor signaling pathway
Aspect: biological process
Evidence codes: IEA electronic annotation

Genes annotated directly: involved in, IEA (10):
ROBO1, JCAD, CCBE1, A0A8V0ZI40, ITGB3, PROX1, SMOC2, GREM1, ADGRG1, ITGB1
